Organism: Homo sapiens
Source: Harmonizome dataset DisGeNET Gene-Disease Associations
Set type: disease
Association: gene-disease associations curated from genetic association studies
Measurement: genetic association by data aggregation from genome-wide association and other genetic association studies

Genes (85):
- ADIPOQ (adiponectin, C1Q and collagen domain containing)
- AHSA1 (activator of HSP90 ATPase activity 1)
- AIM2 (absent in melanoma 2)
- AIMP2 (aminoacyl tRNA synthetase complex interacting multifunctional protein 2)
- ALB (albumin)
- ALOX5 (arachidonate 5-lipoxygenase)
- AOPEP (aminopeptidase O (putative))
- BGLAP (bone gamma-carboxyglutamate protein)
- BTK (Bruton tyrosine kinase)
- CASP1 (caspase 1)
- CCL2 (C-C motif chemokine ligand 2)
- CCR2 (C-C motif chemokine receptor 2)
- CD14 (CD14 molecule)
- CIITA (class II major histocompatibility complex transactivator)
- COL1A1 (collagen type I alpha 1 chain)
- CRK (CRK proto-oncogene, adaptor protein)
- CRP (C-reactive protein)
- CTNNBL1 (catenin beta like 1)
- CTSK (cathepsin K)
- CXCL3 (C-X-C motif chemokine ligand 3)
- CXCL8 (C-X-C motif chemokine ligand 8)
- CXCR2 (C-X-C motif chemokine receptor 2)
- FADD (Fas associated via death domain)
- FCGR3A (Fc gamma receptor IIIa)
- FGF2 (fibroblast growth factor 2)
- FLNA (filamin A)
- FXR1 (FMR1 autosomal homolog 1)
- GORASP1 (golgi reassembly stacking protein 1)
- GRAP2 (GRB2 related adaptor protein 2)
- HIF1A (hypoxia inducible factor 1 subunit alpha)
- HSPB1 (heat shock protein family B (small) member 1)
- HSPB2 (heat shock protein family B (small) member 2)
- HSPB3 (heat shock protein family B (small) member 3)
- ICAM1 (intercellular adhesion molecule 1)
- ICOS (inducible T cell costimulator)
- ICOSLG (inducible T cell costimulator ligand)
- IL10 (interleukin 10)
- IL12B (interleukin 12B)
- IL17A (interleukin 17A)
- IL1A (interleukin 1 alpha)
- IL1B (interleukin 1 beta)
- IL6 (interleukin 6)
- KCNK3 (potassium two pore domain channel subfamily K member 3)
- LEP (leptin)
- LOC102723996 (ICOS ligand)
- MAPK1 (mitogen-activated protein kinase 1)
- MAPK14 (mitogen-activated protein kinase 14)
- MAPK3 (mitogen-activated protein kinase 3)
- MDK (midkine)
- MMP2 (matrix metallopeptidase 2)
- MMP9 (matrix metallopeptidase 9)
- MYD88 (MYD88 innate immune signal transduction adaptor)
- NLRP12 (NLR family pyrin domain containing 12)
- NLRP3 (NLR family pyrin domain containing 3)
- NRP1 (neuropilin 1)
- OSM (oncostatin M)
- POLDIP2 (DNA polymerase delta interacting protein 2)
- RELA (RELA proto-oncogene, NF-kB subunit)
- RNF19A (ring finger protein 19A, RBR E3 ubiquitin protein ligase)
- SEMA3A (semaphorin 3A)
- SEMA4D (semaphorin 4D)
- SERPINB1 (serpin family B member 1)
- SETD2 (SET domain containing 2, histone lysine methyltransferase)
- SIRT1 (sirtuin 1)
- SIRT2 (sirtuin 2)
- SIRT6 (sirtuin 6)
- SPP1 (secreted phosphoprotein 1)
- SYT1 (synaptotagmin 1)
- TGFB1 (transforming growth factor beta 1)
- TIMP1 (TIMP metallopeptidase inhibitor 1)
- TLR2 (toll like receptor 2)
- TLR4 (toll like receptor 4)
- TNF (tumor necrosis factor)
- TNFRSF11A (TNF receptor superfamily member 11a)
- TNFRSF11B (TNF receptor superfamily member 11b)
- TNFSF11 (TNF superfamily member 11)
- TP63 (tumor protein p63)
- TRAP
- WIPF1 (WAS/WASL interacting protein family member 1)
- WNK1 (WNK lysine deficient protein kinase 1)
- WNT11 (Wnt family member 11)
- WNT3 (Wnt family member 3)
- WNT3A (Wnt family member 3A)
- WNT5A (Wnt family member 5A)
- WNT9B (Wnt family member 9B)

Gene list: Periapical Periodontitis
Link: https://www.disgenet.org/browser/0/1/0/C0031030
